Compound: (R)-BDP9066
Species: Homo sapiens
Database: Probes & Drugs

Targets (4):
- CDC42BPA (CDC42 binding protein kinase alpha): biochemical pActivity 8.54
- CDC42BPB (CDC42 binding protein kinase beta): biochemical pActivity 8.83
- ROCK1 (Rho associated coiled-coil containing protein kinase 1): biochemical pActivity 4.3
- ROCK2 (Rho associated coiled-coil containing protein kinase 2): biochemical pActivity 6.52
